# cell development (GO:0048468)

Organism: Rattus norvegicus
Source: miEAA, GO Annotations indirect mature

microRNAs (6):
rno-miR-1-3p, rno-miR-146a-5p, rno-miR-206-3p, rno-miR-30b-5p, rno-miR-320-3p, rno-miR-351-3p
